short stature, hearing loss, retinitis pigmentosa, and distinctive facies
Saccharomyces cerevisiae S288C, Alliance of Genome Resources disease annotations

A syndrome that is characterized by short stature, brachydactyly, dysmorphic facial features, hearing loss, and visual impairment and that has material basis in homozygous or compound heterozygous mutation in the EXOSC2 gene on chromosome 9q34.

Identifier: DOID:0081175
Synonyms: EXOSC2-related condition; RETINITIS PIGMENTOSA-HEARING LOSS-PREMATURE AGING-SHORT STATURE-FACIAL DYSMORPHISM SYNDROME; SHRF
Parent terms: is a autosomal recessive disease; is a retinitis pigmentosa; is a syndrome; is a Facies; is a Hearing Loss; is a Dwarfism
Evidence codes: IEA electronic annotation; IMP mutant phenotype; ISS sequence or structural similarity

Associated genes (1):
- RRP4 (exosome non-catalytic core subunit RRP4): implicated, IMP PMID:34162742; ISS based on EXOSC2 (Hsa) PMID:34162742; ISS based on EXOSC2 (Hsa) PMID:39982806 | implicated via orthology, IEA based on EXOSC2 (Hsa), Rrp4 (Dme)
